microRNA set: GO0001759 organ induction
Species: Homo sapiens
Database: miEAA, miRWalk GO mature

microRNAs (41):
hsa-let-7b-5p, hsa-miR-101-3p, hsa-miR-103a-3p, hsa-miR-106a-5p, hsa-miR-10a-5p, hsa-miR-124-3p, hsa-miR-128-3p, hsa-miR-1303, hsa-miR-133b, hsa-miR-140-5p, hsa-miR-148b-3p, hsa-miR-155-5p, hsa-miR-16-5p, hsa-miR-181a-5p, hsa-miR-181b-5p, hsa-miR-185-5p, hsa-miR-186-5p, hsa-miR-192-5p, hsa-miR-193b-3p, hsa-miR-196a-5p, hsa-miR-215-5p, hsa-miR-26b-5p, hsa-miR-296-3p, hsa-miR-30d-5p, hsa-miR-32-5p,
hsa-miR-320b, hsa-miR-324-3p, hsa-miR-328-3p, hsa-miR-335-5p, hsa-miR-3615, hsa-miR-424-5p, hsa-miR-484, hsa-miR-503-5p, hsa-miR-548b-3p, hsa-miR-7-5p, hsa-miR-744-5p, hsa-miR-769-3p, hsa-miR-92a-3p, hsa-miR-93-5p, hsa-miR-96-5p, hsa-miR-98-5p
